# cyclin/CDK positive transcription elongation factor complex

Organism: Dictyostelium discoideum
Source: Gene Ontology annotations
Aspect: cellular component
Evidence codes: IBA biological aspect of ancestor

A transcription elongation factor complex that facilitates the transition from abortive to productive elongation by phosphorylating the CTD domain of the large subunit of DNA-directed RNA polymerase II, holoenzyme. Contains a cyclin and a cyclin-dependent protein kinase catalytic subunit.

Genes annotated directly: part of, IBA (4):
cdk9-2, DDB_G0278487, cycK, cdk9-1

Identifier: GO:0008024
Parent terms: is a transcription elongation factor complex; is a nuclear cyclin-dependent protein kinase holoenzyme complex; is a carboxy-terminal domain protein kinase complex
